Set: MRM1
Species: Homo sapiens
Database: Enrichr library BioPlex 2017
Set type: proteins that physically interact with the named protein or belong to its complex
Resource: http://bioplex.hms.harvard.edu/

Genes (22):
- ATE1 (arginyltransferase 1)
- ATPAF2 (ATP synthase mitochondrial F1 complex assembly factor 2)
- CGGBP1 (CGG triplet repeat binding protein 1)
- CUL2 (cullin 2)
- DBT (dihydrolipoamide branched chain transacylase E2)
- GLS (glutaminase)
- GRPEL2 (GrpE like 2, mitochondrial)
- HECTD3 (HECT domain E3 ubiquitin protein ligase 3)
- MIPEP (mitochondrial intermediate peptidase)
- MRPL12 (mitochondrial ribosomal protein L12)
- MTIF2 (mitochondrial translational initiation factor 2)
- PRORP (protein only RNase P catalytic subunit)
- SELENOO (selenoprotein O)
- UBR1 (ubiquitin protein ligase E3 component n-recognin 1)
- UBR2 (ubiquitin protein ligase E3 component n-recognin 2)
- VPS26B (VPS26 retromer complex component B)
- VPS35 (VPS35 retromer complex component)
- WDR20 (WD repeat domain 20)
- YARS2 (tyrosyl-tRNA synthetase 2)
- ZER1 (zyg-11 related cell cycle regulator)
- ZYG11B (zyg-11 family member B, cell cycle regulator)
- ZZEF1 (zinc finger ZZ-type and EF-hand domain containing 1)
